Organism: Homo sapiens
Source: GenCC gene-disease validity submissions

Genes (1):
- SEMA7A (semaphorin 7A (JohnMiltonHagen blood group)): moderate (autosomal recessive, PanelApp Australia) PMID:16372136 PMID:31650878

Disease: cholestasis, progressive familial intrahepatic, 11
Identifier: MONDO:0030815
